microRNA set: thyroid hormone generation
Species: Mus musculus
Database: miEAA, miRPathDB GO Biological process mature

microRNAs (12):
mmu-miR-23a-3p mmu-miR-23b-3p mmu-miR-449a-5p mmu-miR-34a-5p mmu-miR-532-5p mmu-miR-135b-5p mmu-miR-449c-5p mmu-miR-582-5p mmu-miR-34c-5p mmu-miR-511-5p mmu-miR-135a-5p mmu-miR-449b
